outer ear morphogenesis (GO:0042473)
Homo sapiens, miEAA, GO Annotations indirect mature

microRNAs (68):
- hsa-miR-539-5p
- hsa-miR-6793-3p
- hsa-miR-2115-3p
- hsa-miR-33b-5p
- hsa-miR-16-1-3p
- hsa-miR-1227-3p
- hsa-miR-498-5p
- hsa-miR-580-3p
- hsa-miR-33a-5p
- hsa-miR-214-3p
- hsa-miR-4257
- hsa-miR-99a-5p
- hsa-miR-2467-3p
- hsa-miR-151a-3p
- hsa-miR-3941
- hsa-miR-3678-3p
- hsa-miR-181a-5p
- hsa-miR-1180-3p
- hsa-miR-30b-5p
- hsa-miR-362-3p
- hsa-miR-6830-5p
- hsa-miR-6826-3p
- hsa-miR-32-5p
- hsa-miR-7154-5p
- hsa-miR-455-5p
- hsa-miR-15a-3p
- hsa-miR-4316
- hsa-miR-3605-5p
- hsa-miR-2392
- hsa-miR-210-3p
- hsa-miR-33b-3p
- hsa-miR-744-5p
- hsa-miR-186-5p
- hsa-miR-561-5p
- hsa-miR-361-5p
- hsa-miR-1185-5p
- hsa-miR-6795-3p
- hsa-miR-543
- hsa-miR-1193
- hsa-miR-7-1-3p
- hsa-miR-206
- hsa-miR-1-3p
- hsa-miR-603
- hsa-miR-466
- hsa-miR-106b-5p
- hsa-miR-5189-3p
- hsa-miR-8080
- hsa-miR-6743-3p
- hsa-miR-381-3p
- hsa-miR-7-2-3p
- hsa-miR-497-5p
- hsa-miR-484
- hsa-miR-300
- hsa-miR-548c-3p
- hsa-miR-98-3p
- hsa-miR-203a-3p
- hsa-miR-1294
- hsa-miR-10a-5p
- hsa-miR-8060
- hsa-miR-129-5p
- hsa-miR-8485
- hsa-miR-329-3p
- hsa-miR-5003-5p
- hsa-miR-3679-5p
- hsa-miR-100-5p
- hsa-miR-3065-5p
- hsa-miR-4672
- hsa-miR-6887-3p
